Winged helix-turn-helix DNA-binding domain
Homo sapiens, Harmonizome dataset InterPro Predicted Protein Domain Annotations

Link: https://www.ebi.ac.uk/interpro/entry/IPR011991
Set type: protein domain
Association: protein-protein domain associations by sequence similarity to domain signatures
Measurement: association by computational motif search

Genes (211):
ADAR, ANAPC2, ARID2, ASMT, ASMTL, BLM, CDC6, COPS2, COPS3, COPS4, CUL1, CUL2, CUL3, CUL4A, CUL4B, CUL5, CUL9, DEPDC1, DEPDC1B, DEPDC4, DEPDC5, DEPDC7, DEPTOR, DVL1, DVL2,
DVL3, E2F1, E2F2, E2F3, E2F4, E2F5, E2F6, E2F7, E2F8, EHF, EIF3C, EIF3CL, EIF3E, EIF3K, EIF3M, ELF1, ELF2, ELF3, ELF4, ELF5, ELK1, ELK3, ELK4, ERF, ERG,
ETS1, ETS2, ETV1, ETV2, ETV3, ETV3L, ETV4, ETV5, ETV6, ETV7, FARSA, FEV, FLI1, FOXA1, FOXA2, FOXA3, FOXB1, FOXB2, FOXC1, FOXC2, FOXD1, FOXD2, FOXD3, FOXD4, FOXD4L1,
FOXD4L3, FOXD4L4, FOXD4L5, FOXD4L6, FOXE1, FOXE3, FOXF1, FOXF2, FOXG1, FOXH1, FOXI1, FOXI2, FOXI3, FOXJ1, FOXJ2, FOXJ3, FOXK1, FOXK2, FOXL1, FOXL2, FOXM1, FOXN1, FOXN2, FOXN3, FOXN4,
FOXO1, FOXO3, FOXO4, FOXP1, FOXP2, FOXP3, FOXP4, FOXQ1, FOXR1, FOXR2, FOXS1, GABPA, GPR155, GPS1, GTF2E2, GTF2F1, GTF2F2, H1-0, H1-1, H1-10, H1-2, H1-3, H1-4, H1-5, H1-6,
H1-8, HP1BP3, HSF1, HSF2, HSF4, HSF5, HSFX2, HSFY2, IRF1, IRF2, IRF3, IRF4, IRF5, IRF6, IRF7, IRF8, IRF9, KAT6B, KDM1A, KDM1B, LARP1, LARP1B, LARP4, LARP4B, LARP6,
LARP7, METAP2, MGMT, MND1, MYSM1, ORC1, PA2G4, PAX1, PAX2, PAX3, PAX4, PAX5, PAX6, PAX7, PAX8, PAX9, PIKFYVE, PLEK, PLEK2, PREX1, PREX2, PSMD11, PSMD12, PSMD3, PSMD6,
RAPGEF3, RAPGEF4, RECQL, RECQL5, RFX1, RFX2, RFX3, RFX4, RFX5, RFX6, RFX7, RFX8, RGS11, RGS6, RGS7, RGS9, RIOK2, RPA2, RPA4, SHPRH, SMARCC1, SMARCC2, SNF8, SPDEF, SPI1,
SPIB, SPIC, SPO11, SSB, TFDP1, TFDP2, TFDP3, VPS25, VPS36, WRN, ZBP1
